Structure: tela chorioidea
Species: Danio rerio
Database: Alliance of Genome Resources curated wild-type expression
Description: Portion of tissue that is part of the primitive meninx which forms a fold, roofing a ventricle of the brain and supporting the choroid plexus.
Identifier: ZFA:0000447
Parent terms: is a anatomical entity; is a portion of tissue; part of primitive meninx
Aspect: zebrafish anatomy

Genes expressed here (7):
- clu (clusterin): (Larval:Days 21-29, RNA in situ) PMID:34610312; (Juvenile:Days 30-44, RNA in situ) PMID:34610312
- dkk3b (dickkopf WNT signaling pathway inhibitor 3b): (Juvenile:Days 30-44, RNA in situ) PMID:34610312; (Larval:Days 21-29, RNA in situ) PMID:34610312
- enkur (enkurin, TRPC channel interacting protein): (Larval:Days 21-29, RNA in situ) PMID:34610312; (Juvenile:Days 30-44, RNA in situ) PMID:34610312
- foxj1a (forkhead box J1a): (Larval:Days 21-29, RNA in situ) PMID:34610312; (Juvenile:Days 30-44, RNA in situ) PMID:34610312
- gmnc (geminin coiled-coil domain containing): (Larval:Days 21-29, RNA in situ) PMID:34610312; (Juvenile:Days 30-44, RNA in situ) PMID:34610312
- igfbp2a (insulin like growth factor binding protein 2a): (Larval:Days 21-29, RNA in situ) PMID:34610312; (Juvenile:Days 30-44, RNA in situ) PMID:34610312
- rbp4 (retinol binding protein 4, plasma): (Larval:Days 21-29, RNA in situ) PMID:34610312; (Juvenile:Days 30-44, RNA in situ) PMID:34610312
